Compounds and their targets, Probes & Drugs
Organism: Homo sapiens

PD216603: SMARCA4 (cellular pActivity 8.85); SMARCA2 (cellular pActivity 10.22)
PD216607: SMARCA4 (cellular pActivity 8.89); SMARCA2 (cellular pActivity 10.05)
PD216609: SMARCA4 (cellular pActivity 9.0); SMARCA2 (cellular pActivity 10.3)
PD216595: SMARCA4 (cellular pActivity 9.15); SMARCA2 (cellular pActivity 10.22)
ACBI2: SMARCA4 (degrader; cellular pActivity 7.49); SMARCA2 (degrader; cellular pActivity 8.7)
FHT-2344: SMARCA4 (inhibitor; biochemical pActivity 7.55; cellular pActivity 7.52); SMARCA2 (inhibitor; biochemical pActivity 7.7; cellular pActivity 7.53)
GW818933X: SMC4 (inhibitor; biochemical pActivity 5.95); TESK1 (inhibitor; biochemical pActivity 5.73)
GSK605714A: SMG1 (inhibitor; biochemical pActivity 5.74); ACAD11 (inhibitor; biochemical pActivity 6.21)
WAY-625678: SMN1 (biochemical pActivity 4.4); MAPT (biochemical pActivity 4.35); FTL (biochemical pActivity 4.6)
MHPG sulfate potassium: SMN1 (biochemical pActivity 4.45)
WAY-240246: SMN1 (biochemical pActivity 4.45)
WAY-296654: SMN1 (biochemical pActivity 4.45)
PD242156: SMN1 (biochemical pActivity 4.45)
PD232535: SMN1 (biochemical pActivity 4.45); ALOX15 (biochemical pActivity 5.4); AMPC (biochemical pActivity 5.85)
PD228178: SMN1 (biochemical pActivity 4.45); AMPC (biochemical pActivity 5.55); RAB9A (biochemical pActivity 5.3)
PD230183: SMN1 (biochemical pActivity 4.45); MAPT (biochemical pActivity 7.6)
Myristicin: SMN1 (biochemical pActivity 4.5); ALDH1A1 (biochemical pActivity 4.4); CYP3A4 (biochemical pActivity 5.0)
PD217760: SMN1 (biochemical pActivity 4.5); HTR3A (biochemical pActivity 6.8)
PD226484: SMN1 (biochemical pActivity 4.5); MAPT (biochemical pActivity 7.1)
PD096106: SMN1 (biochemical pActivity 4.6); LMNA (biochemical pActivity 7.3)
PD233949: SMN1 (biochemical pActivity 4.65)
PD226652: SMN1 (biochemical pActivity 4.65); IMPA1 (biochemical pActivity 4.75)
PD234876: SMN1 (biochemical pActivity 4.7); REP (covalent)
WAY-302777: SMN1 (biochemical pActivity 4.75); ALDH1A1 (biochemical pActivity 4.35)
PD233013: SMN1 (biochemical pActivity 4.8)
WAY-602820: SMN1 (biochemical pActivity 4.8); MAPT (biochemical pActivity 4.85); GALR3 (cellular pActivity 6.43)
PD229954: SMN1 (biochemical pActivity 4.8); PBRM1 (biochemical pActivity 5.47)
DIALLYL SULFIDE: SMN1 (biochemical pActivity 4.85); ALOX5 (biochemical pActivity 4.08)
WAY-629912: SMN1 (biochemical pActivity 4.85); GLA (biochemical pActivity 6.0)
PD242730: SMN1 (biochemical pActivity 4.85); RAB9A (biochemical pActivity 5.45); NPC1 (biochemical pActivity 5.4)
WAY-322925: SMN1 (biochemical pActivity 4.9)
PD228626: SMN1 (biochemical pActivity 4.9)
Glycitin: SMN1 (biochemical pActivity 4.9); ALDH1A1 (biochemical pActivity 4.5)
PD233806: SMN1 (biochemical pActivity 4.9); HTT (biochemical pActivity 5.5)
WAY-223535: SMN1 (biochemical pActivity 4.9); INHA (biochemical pActivity 4.97); ALDH1A1 (biochemical pActivity 4.35)
acetyl L-carnitine: SMN1 (biochemical pActivity 4.9); LMNA (biochemical pActivity 4.8)
Protein kinase inhibitor 6: SMN1 (biochemical pActivity 4.9); RAB9A (biochemical pActivity 5.6); NPC1 (biochemical pActivity 5.5)
PD233340: SMN1 (biochemical pActivity 4.9); THRB (biochemical pActivity 8.6)
PD227084: SMN1 (biochemical pActivity 4.95); HTT (biochemical pActivity 6.25)
WAY-386315: SMN1 (biochemical pActivity 4.95); NPSR1 (biochemical pActivity 4.8); LMNA (biochemical pActivity 4.85)
